Organism: Rattus norvegicus
Source: Gene Ontology annotations
Aspect: biological process
Evidence codes: IBA biological aspect of ancestor; IDA direct assay; IEA electronic annotation; ISO sequence orthology; ISS sequence or structural similarity

Genes annotated directly (7):
- Aldoa (aldolase, fructose-bisphosphate A): involved in, IBA; ISO
- Aldoart2 (aldolase 1 A, retrogene 2): involved in, IBA
- Aldob (aldolase, fructose-bisphosphate B): involved in, IBA; ISO
- Aldoc (aldolase, fructose-bisphosphate C): involved in, ISS; IBA; ISO
- Pfkl (phosphofructokinase, liver type): involved in, IDA PMID:2931076; IDA PMID:4273555; IBA; IEA; 1 more
- Pfkm (phosphofructokinase, muscle): involved in, IDA PMID:12161; IDA PMID:2931076; IDA PMID:3159721; IDA PMID:8593533; 2 more
- Pfkp (phosphofructokinase, platelet): involved in, IDA PMID:2931076; IBA; IEA

GO term: fructose 1,6-bisphosphate metabolic process
The chemical reactions and pathways involving fructose 1,6-bisphosphate, also known as FBP. The D enantiomer is a metabolic intermediate in glycolysis and gluconeogenesis.
Identifier: GO:0030388
Synonyms: fructose 1,6-bisphosphate metabolism
Parent terms: is a organophosphate metabolic process; is a carbohydrate derivative metabolic process
